# Monocyte, Central nervous system

Organism: Mus musculus
Source: CellMarker 2.0
Tissue: Central nervous system
Condition: normal

Marker genes (1):
- Plac8 (placenta-specific 8): experiment (PMID 35051311)

Cell Ontology: CL:0000576
Papers: A spatial and cellular distribution of rabies virus infection in the mouse brain revealed by fMOST and single-cell RNA sequencing. Clinical and translational medicine 2022 (PMID 35051311)
